Sinorhizobium meliloti 1021: curated Gene Ontology annotations
Source: UniProt-GOA
Evidence codes: EXP inferred from experiment; IDA direct assay; IEP expression pattern; IMP mutant phenotype; IPI physical interaction; ISS sequence or structural similarity

2-dehydro-3-deoxy-6-phosphogalactonate aldolase activity (molecular function, GO:0008674)
- dgoA (Probable 2-dehydro-3-deoxy-6-phosphogalactonate aldolase): enables, ISS

3-oxoacyl-[acyl-carrier-protein] synthase activity (molecular function, GO:0004315)
- fabF (3-oxoacyl-[acyl-carrier-protein] synthase 2): enables, ISS

4-hydroxythreonine-4-phosphate dehydrogenase activity (molecular function, GO:0050570)
- RB1464 (Putative 4-hydroxythreonine-4-phosphate dehydrogenase 2): enables, ISS

ATP-dependent diacylglycerol kinase activity (molecular function, GO:0004143)
- dgkA (Diacylglycerol kinase): enables, ISS

DNA-binding transcription activator activity (molecular function, GO:0001216)
- SMc03896 (HTH luxR-type domain-containing protein): enables, IPI with RefSeq:NC_003047.1 PMID:17384071; enables, IMP PMID:17384071; enables, IMP PMID:18515420
- SMc03210 (HTH asnC-type domain-containing protein): enables, IPI with RefSeq:NC_003047.1 PMID:17337579; enables, IMP PMID:17337579
- nodD1 (Nodulation protein D 1): enables, IPI with RefSeq:NC_003037.1 PMID:16855231
- chvI (Transcriptional regulatory protein ChvI): enables, IPI with RefSeq:NC_003047.1 PMID:19749054
- pcaQ (HTH-type transcriptional regulator PcaQ): enables, IMP PMID:21700663
- fixJ (Transcriptional regulatory protein FixJ): enables, IPI with RefSeq:NC_003047.1 PMID:15256575

DNA-binding transcription repressor activity (molecular function, GO:0001217)
- SMc03896: enables, IPI with RefSeq:NC_003047.1 PMID:24509921
- ohrR (HTH marR-type domain-containing protein): enables, IMP PMID:21569462
- SMa1979 (HTH lysR-type domain-containing protein): enables, IPI with RefSeq:NC_003037.1 PMID:22638965

FMN binding (molecular function, GO:0010181)
- arsH (NADPH-dependent FMN reductase ArsH): enables, ISS

FMN reductase (NADPH) activity (molecular function, GO:0052873)
- arsH: enables, IDA PMID:17673204

L-aspartate oxidase activity (molecular function, GO:0008734)
- nadB (L-aspartate oxidase): enables, ISS

L-aspartate:2-oxoglutarate transaminase activity (molecular function, GO:0004069)
- aatA (Aspartate/prephenate aminotransferase): enables, EXP PMID:24302739; enables, EXP PMID:8096210
- aatB (Aspartate aminotransferase): enables, ISS

L-glutamate:prephenate transaminase activity (molecular function, GO:0033854)
- aatA: enables, EXP PMID:24302739

UDP-glucose 6-dehydrogenase activity (molecular function, GO:0003979)
- rkpK (UDP-glucose 6-dehydrogenase): enables, EXP PMID:9765575

adenylyl-sulfate reductase (thioredoxin) activity (molecular function, GO:0043866)
- cysH (Adenosine 5'-phosphosulfate reductase): enables, EXP PMID:10464198

arsenate reductase (glutaredoxin) activity (molecular function, GO:0008794)
- arsC (Arsenate reductase): enables, EXP PMID:16199569

carbamate kinase activity (molecular function, GO:0008804)
- arcC (Carbamate kinase): enables, ISS

carnitine 3-dehydrogenase activity (molecular function, GO:0047728)
- bcoE-bcoF (L-carnitine dehydrogenase/betainyl-CoA thioesterase): enables, EXP PMID:30670548

glutamine synthetase activity (molecular function, GO:0004356)
- glnT (Glutamine synthetase): enables, EXP PMID:8093245
- glnA (Glutamine synthetase): enables, ISS

glycerol kinase activity (molecular function, GO:0004370)
- glpK (Glycerol kinase): enables, ISS

glycosyltransferase activity (molecular function, GO:0016757)
- ndvB (Cyclic beta-(1,2)-glucan synthase NdvB): enables, IDA PMID:8830704

identical protein binding (molecular function, GO:0042802)
- R00507 (ADP-polyphosphate phosphotransferase 1): enables, IPI with UniProtKB:Q92SA6 PMID:19001261

methylmalonyl-CoA mutase activity (molecular function, GO:0004494)
- bhbA (Methylmalonyl-CoA mutase): enables, EXP PMID:12844209

ornithine-acyl [acyl carrier protein] N-acyltransferase activity (molecular function, GO:0043810)
- olsB (L-ornithine N(alpha)-acyltransferase): enables, EXP PMID:15341653

oxidoreductase activity, acting on paired donors, with incorporation or reduction of molecular oxygen (molecular function, GO:0016705)
- bluB (5,6-dimethylbenzimidazole synthase): enables, IDA PMID:17377583

phosphatidylserine decarboxylase activity (molecular function, GO:0004609)
- psd (Phosphatidylserine decarboxylase proenzyme): enables, ISS

polyphosphate kinase activity (molecular function, GO:0008976)
- RA0354 (ADP-polyphosphate phosphotransferase 3): enables, EXP PMID:19001261
- R00507: enables, EXP PMID:19001261
- RA0092 (ADP-polyphosphate phosphotransferase 2): enables, EXP PMID:19001261

protein binding (molecular function, GO:0005515)
- cheA (Chemotaxis protein CheA): enables, IPI with UniProtKB:Q52884 PMID:18573176; enables, IPI with UniProtKB:Q52878 PMID:22194454; enables, IPI with UniProtKB:Q52879 PMID:22194454
- SMc01505 (Anti-sigma factor NepR domain-containing protein): enables, IPI with UniProtKB:Q92N10 PMID:20154128; enables, IPI with UniProtKB:Q92N11 PMID:20154128; enables, IPI with UniProtKB:Q92RV2 PMID:20154128
- SMc00794 (Response regulatory domain-containing protein): enables, IPI with UniProtKB:Q92K05 PMID:20154128
- SMc01504 (Response regulatory domain-containing protein): enables, IPI with UniProtKB:Q92K05 PMID:20154128
- rpoE2 (RNA polymerase sigma factor): enables, IPI with UniProtKB:Q92K05 PMID:20154128

protein histidine kinase activity (molecular function, GO:0004673)
- ntrB (Sensory histidine kinase/phosphatase NtrB): enables, ISS

protein homodimerization activity (molecular function, GO:0042803)
- hemF (Oxygen-dependent coproporphyrinogen-III oxidase): enables, ISS
- phoU (Phosphate-specific transport system accessory protein PhoU homolog): enables, ISS

pyruvate, phosphate dikinase activity (molecular function, GO:0050242)
- ppdK (Pyruvate, phosphate dikinase): enables, ISS

sarcosine oxidase activity (molecular function, GO:0008115)
- soxB (Sarcosine oxidase subunit beta): enables, ISS
- soxA (Sarcosine oxidase subunit alpha): enables, ISS
- soxD (Sarcosine oxidase subunit delta): enables, ISS

sequence-specific DNA binding (molecular function, GO:0043565)
- fur (Ferric uptake regulation protein): enables, IPI with RefSeq:NC_003047.1 PMID:17557847
- ctrA (Cell cycle response regulator CtrA): enables, IPI with RefSeq:NC_003047.1 PMID:11325950

serine-type endopeptidase activity (molecular function, GO:0004252)
- degP1 (Probable periplasmic serine endoprotease DegP-like): enables, ISS

trans-L-3-hydroxyproline dehydratase activity (molecular function, GO:0050346)
- RB0260 (Trans-3-hydroxy-L-proline dehydratase): enables, IDA PMID:24980702

transcription cis-regulatory region binding (molecular function, GO:0000976)
- SMc03896: enables, IPI with RefSeq:NC_003047.1 PMID:17384071; enables, IPI with RefSeq:NC_003047.1 PMID:24509921; enables, IMP PMID:17384071
- SMc03210: enables, IPI with RefSeq:NC_003047.1 PMID:17337579; enables, IMP PMID:17337579
- nodD1: enables, IPI with RefSeq:NC_003037.1 PMID:16855231
- chvI: enables, IPI with RefSeq:NC_003047.1 PMID:19749054
- ohrR: enables, IMP PMID:21569462
- SMa1979: enables, IPI with RefSeq:NC_003037.1 PMID:22638965
- pcaQ: enables, IMP PMID:21700663
- fixJ: enables, IPI with RefSeq:NC_003047.1 PMID:15256575

SOS response (biological process, GO:0009432)
- SMa0888 (Damage-inducible mutagenesis protein): involved in, EXP PMID:15458417
- SMc01102 (DNA recombination protein RmuC homolog): involved in, EXP PMID:15604457
- dnaE2-1 (Error-prone DNA polymerase 1): involved in, EXP PMID:15604457
- lexA (LexA repressor): involved in, EXP PMID:15604457
- ruvC (Crossover junction endodeoxyribonuclease RuvC): involved in, EXP PMID:15604457
- dinB1 (DNA polymerase IV 1): involved in, EXP PMID:15604457
- parE (DNA topoisomerase 4 subunit B): involved in, EXP PMID:15604457
- SMc00866 (Radical SAM core domain-containing protein): involved in, EXP PMID:15604457
- SMa0890 (DNA-directed DNA polymerase): involved in, EXP PMID:15458417
- dnaE2-2 (Error-prone DNA polymerase 2): involved in, EXP PMID:15458417

cobalamin biosynthetic process (biological process, GO:0009236)
- bluB: involved in, IDA PMID:17377583

glycerol metabolic process (biological process, GO:0006071)
- glpK: involved in, ISS

negative regulation of DNA-templated transcription (biological process, GO:0045892)
- SMc03896: involved in, IEP PMID:19889097; involved in, IEP PMID:23687265
- lexA: involved in, EXP PMID:15458417; involved in, EXP PMID:15604457
- ohrR: involved in, IEP PMID:21569462
- SMa1979: involved in, EXP PMID:22638965

negative regulation of phosphate metabolic process (biological process, GO:0045936)
- phoU: involved in, ISS

negative regulation of phosphate transmembrane transport (biological process, GO:2000186)
- phoU: involved in, ISS

positive regulation of DNA-templated transcription (biological process, GO:0045893)
- SMc03896: involved in, IEP PMID:23687265; involved in, EXP PMID:17384071
- chvI: involved in, IEP PMID:19749054
- pcaQ: involved in, IEP PMID:21700663
- fixJ: involved in, IEP PMID:15256575

protein homotetramerization (biological process, GO:0051289)
- arsH: involved in, IDA PMID:17673204

regulation of DNA-templated transcription (biological process, GO:0006355)
- SMc03896: involved in, IEP PMID:23687265

response to metal ion (biological process, GO:0010038)
- arsH: involved in, IMP PMID:16199569

cell pole (cellular component, GO:0060187)
- SMc04044 (Response regulatory domain-containing protein): part of, IDA PMID:19602145

cytoplasm (cellular component, GO:0005737)
- ntrC (DNA-binding transcriptional regulator NtrC): located in, ISS
- eryH (L-erythrulose-1-phosphate isomerase): located in, ISS
- soxB: located in, ISS
- ntrB: located in, ISS
- nadB: located in, ISS
- soxA: located in, ISS
- RB1464: located in, ISS
- phoU: located in, ISS
- soxD: located in, ISS
- bcoE-bcoF: located in, ISS
- glnA: located in, ISS

outer membrane-bounded periplasmic space (cellular component, GO:0030288)
- degP1: located in, ISS

periplasmic space (cellular component, GO:0042597)
- ugpB (sn-glycerol-3-phosphate-binding periplasmic protein UgpB): located in, ISS
- agpA (Periplasmic alpha-galactoside-binding protein): located in, EXP PMID:9791127

plasma membrane (cellular component, GO:0005886)
- dgkA: located in, ISS
- ugpA (sn-glycerol-3-phosphate transport system permease protein UgpA): located in, ISS
- fixP (Cbb3-type cytochrome c oxidase subunit FixP): located in, ISS
- ugpE (sn-glycerol-3-phosphate transport system permease protein UgpE): located in, ISS
- psd: located in, ISS

protein-DNA complex (cellular component, GO:0032993)
- SMc03896: part of, IPI with RefSeq:NC_003047.1 PMID:17384071; part of, IPI with RefSeq:NC_003047.1 PMID:24509921; part of, IMP PMID:17384071
- SMc03210: part of, IPI with RefSeq:NC_003047.1 PMID:17337579; part of, IMP PMID:17337579
- nodD1: part of, IPI with RefSeq:NC_003037.1 PMID:16855231
- chvI: part of, IPI with RefSeq:NC_003047.1 PMID:19749054
- fur: part of, IPI with RefSeq:NC_003047.1 PMID:17557847
- ohrR: part of, IMP PMID:21569462
- SMa1979: part of, IPI with RefSeq:NC_003037.1 PMID:22638965
- ctrA: part of, IPI with RefSeq:NC_003047.1 PMID:11325950
- pcaQ: part of, IMP PMID:21700663
- fixJ: part of, IPI with RefSeq:NC_003047.1 PMID:15256575
